# glomerular tuft

Organism: Mus musculus
Source: Alliance of Genome Resources curated wild-type expression
Aspect: anatomical structure

Genes expressed here (233):
- Fyn: (TS26, RNA in situ)
- Parva: (TS28, RNA in situ)
- Lama2: (TS26, immunohistochemistry) PMID:16498405
- Adam21 (a disintegrin and metallopeptidase domain 21): (TS28, knock-in reporter)
- Hmox2: (TS26, immunohistochemistry) PMID:37480265
- Pcdh1: (TS25, RNA in situ) PMID:18729229; (TS28, RNA in situ) PMID:18729229
- Crim1: (TS28, knock-in reporter) PMID:17106887
- Stc1: (TS26, RNA in situ) PMID:11146507; (TS26, immunohistochemistry) PMID:11146507
- Ptpro: (TS28, knock-in reporter)
- Cd83: (TS28, RNA in situ)
- Fgfr1: (TS28, immunohistochemistry) PMID:35216141
- Psap: (TS28, RNA in situ) PMID:7992842
- Arvcf: (TS28, immunohistochemistry) PMID:18600340
- Pou4f2: (TS28, immunohistochemistry) PMID:12609742
- Ccn2: (TS26, RNA in situ) PMID:12712324
- Nes (nestin): (TS28, RNA in situ); (TS26, RNA in situ)
- Rhpn1: (TS26, RNA in situ) PMID:16498405
- Npy: (TS27, RNA in situ)
- Cldn6: (TS28, RNA in situ)
- Col4a3: (TS26, immunohistochemistry) PMID:16498405
- Col4a2: (TS26, immunohistochemistry) PMID:16498405
- Gsn: (TS28, RNA in situ); (TS28, immunohistochemistry) PMID:9819354; 1 more
- Tdrd5 (tudor domain containing 5): (TS28, RNA in situ)
- Ppm1f: (TS28, knock-in reporter)
- Podxl: (TS26, RNA in situ) PMID:16498405; (TS26, RNA in situ); 3 more
- Ppm1g: (TS28, knock-in reporter)
- Thbd: (TS28, immunohistochemistry) PMID:28306049
- Grik5 (glutamate receptor, ionotropic, kainate 5 (gamma 2)): (TS28, knock-in reporter)
- Angpt1: (TS27, RNA in situ) PMID:10446940; (TS26, RNA in situ) PMID:10446940
- Gpx3: (TS25, immunohistochemistry) PMID:21948268
- Kirrel3: (TS28, immunohistochemistry) PMID:16874800
- Mtmr2: (TS28, knock-in reporter)
- Cldn3: (TS26, immunohistochemistry) PMID:18046313
- Frzb: (TS25, RNA in situ) PMID:9178261
- Gpx2: (TS26, RNA in situ) PMID:21323725
- Baiap2: (TS25, RNA in situ) PMID:21406566
- Sema6c: (TS28, knock-in reporter)
- Casp3: (TS28, immunohistochemistry) PMID:27650733; (TS26, immunohistochemistry) PMID:18046313
- Ptpn12: (TS28, immunohistochemistry) PMID:11832424
- Pald1: (TS28, knock-in reporter) PMID:22354871
- Wt1: (TS25, immunohistochemistry) PMID:10101119; (TS27, RNA in situ); 10 more
- Lrrk2: (TS28, RNA in situ) PMID:20403420
- Plxnb2: (TS26, RNA in situ) PMID:15661641
- Als2: (TS28, knock-in reporter) PMID:15686953
- Mapkapk2: (TS28, knock-in reporter)
- Lama1: (TS26, immunohistochemistry) PMID:16498405
- Gata3: (TS28, knock-in reporter) PMID:27296697
- Itga8 (integrin alpha 8): (TS28, immunohistochemistry) PMID:40101650
- Tcf21: (TS28, RNA in situ) PMID:9507058
- Pkd1: (TS28, RNA in situ) PMID:10781953; (TS27, RNA in situ) PMID:10213389; 1 more
- Bad (BCL2-associated agonist of cell death): (TS26, immunohistochemistry) PMID:18046313
- Lrrn2: (TS26, RNA in situ)
- Slc12a2 (solute carrier family 12, member 2): (TS26, RNA in situ); (TS27, RNA in situ) PMID:16814616
- Fgfbp1: (TS28, RNA in situ)
- Pkd2: (TS28, RNA in situ) PMID:10781953; (TS26, RNA in situ) PMID:10781953
- App: (TS26, RNA in situ)
- Hmox1 (heme oxygenase 1): (TS26, immunohistochemistry) PMID:37480265
- Ptpn11 (protein tyrosine phosphatase, non-receptor type 11): (TS28, immunohistochemistry) PMID:11832424
- Mmp14: (TS25, RNA in situ) PMID:9648071; (TS27, immunohistochemistry) PMID:9648071; 2 more
- B3galt2: (TS28, knock-in reporter)
- Lats2: (TS28, knock-in reporter)
- Agtr1a: (TS28, RNA in situ) PMID:7731139; (TS27, RNA in situ) PMID:7731139; 1 more
- Hint1: (TS28, RNA in situ) PMID:12748294
- Col4a5: (TS26, immunohistochemistry) PMID:16498405
- Nphs2: (TS26, RNA in situ); (TS26, RNA in situ) PMID:16498405; 3 more
- Trp53bp2: (TS26, RNA in situ); (TS28, RNA in situ)
- Esrra: (TS28, knock-in reporter)
- Fbxo11: (TS28, immunohistochemistry) PMID:17035249
- Fxyd2: (TS28, immunohistochemistry) PMID:9396759
- Dstyk: (TS28, immunohistochemistry) PMID:35216141
- Notch2: (TS26, RNA in situ) PMID:11171333; (TS25, RNA in situ) PMID:12971992
- Spry4: (TS28, knock-in reporter) PMID:29964027
- Rasip1: (TS28, RNA in situ) PMID:19272373
- Smarcad1: (TS26, RNA in situ) PMID:1489724; (TS26, knock-in reporter) PMID:1489724
- Axl: (TS28, knock-in reporter)
- Pi15: (TS26, RNA in situ) PMID:16498405
- Dkk2: (TS26, RNA in situ)
- Pcna: (TS26, immunohistochemistry) PMID:20843830
- Cd248: (TS27, knock-in reporter) PMID:21402174; (TS27, immunohistochemistry) PMID:16965941; 3 more
- Ptger2: (TS28, RNA in situ) PMID:35037469
- Fgfr2: (TS28, immunohistochemistry) PMID:35216141
- Hmga1: (TS25, RNA in situ) PMID:8957086
- Pecam1: (TS28, immunohistochemistry) PMID:27650733; (TS28, immunohistochemistry) PMID:23559562; 1 more
- Mrc2: (TS27, RNA in situ) PMID:8702911
- Fgb: (TS27, immunohistochemistry) PMID:9788960
- Traf7: (TS28, immunohistochemistry) PMID:40650197
- Ppard: (TS28, knock-in reporter)
- Chst3: (TS28, knock-in reporter)
- Tle4: (TS26, RNA in situ)
- Tsc22d1: (TS26, RNA in situ)
- Npnt: (TS26, immunohistochemistry) PMID:11470831
- Macrod2 (mono-ADP ribosylhydrolase 2): (TS27, RNA in situ) PMID:17586838
- Krt7: (TS26, RNA in situ)
- Plxnb1: (TS25, knock-in reporter) PMID:18799546
- Nid1: (TS26, immunohistochemistry) PMID:16498405
- Mafb: (TS27, RNA in situ) PMID:9256349
- Plat: (TS25, RNA in situ) PMID:8801257
- Wnk1: (TS28, RNA in situ) PMID:23451271
- Nr3c1: (TS26, immunohistochemistry) PMID:40247090
- Cdh4: (TS27, RNA in situ)
- Wwtr1: (TS28, immunohistochemistry) PMID:17251353
- Actc1: (TS26, RNA in situ)
- Mtcl1: (TS26, RNA in situ); (TS28, RNA in situ)
- Acvrl1: (TS28, knock-in reporter)
- Foxc2: (TS26, RNA in situ) PMID:16498405
- Adgre5: (TS28, knock-in reporter)
- F3 (coagulation factor III, tissue factor): (TS28, immunohistochemistry) PMID:16409465
- Kdr: (TS28, knock-in reporter) PMID:11729236; (TS28, RNA in situ) PMID:8356051
- Optn: (TS26, RNA in situ); (TS28, RNA in situ)
- Usp40: (TS28, immunohistochemistry) PMID:28148530
- Cdkn2a: (TS28, immunohistochemistry) PMID:35159350
- Mapk3: (TS28, immunohistochemistry) PMID:35216141
- Mpp3: (TS28, RNA in situ)
- Cd55b: (TS26, RNA in situ)
- Prodh2: (TS26, RNA in situ)
- Efemp2: (TS28, knock-in reporter)
- Mapk1: (TS28, immunohistochemistry) PMID:35216141
- Lgals9: (TS28, immunohistochemistry) PMID:9153289; (TS28, RNA in situ) PMID:9153289
- Adamts4: (TS28, immunohistochemistry) PMID:21584905; (TS27, immunohistochemistry) PMID:21584905
- Calm2: (TS28, RNA in situ); (TS26, RNA in situ)
- Tnfaip2: (TS26, RNA in situ) PMID:8106408
- Prkd1: (TS26, RNA in situ) PMID:16377259
- Extl3: (TS26, RNA in situ)
- Mxd4: (TS28, RNA in situ) PMID:9519870
- Ptger4: (TS28, RNA in situ) PMID:35037469
- Ptpn1: (TS28, immunohistochemistry) PMID:11832424
- Foxd1: (TS27, RNA in situ)
- Itga7: (TS28, RNA in situ)
- Gsk3b: (TS28, knock-in reporter)
- Trib2: (TS26, RNA in situ)
- Mapt: (TS28, RNA in situ); (TS26, RNA in situ)
- Eci2: (TS26, RNA in situ)
- Slc9a6: (TS28, knock-in reporter)
- Pacsin2: (TS28, immunohistochemistry) PMID:23235565; (TS27, immunohistochemistry) PMID:23235565
- Fzd8: (TS28, knock-in reporter)
- Kank1: (TS26, RNA in situ)
- Cd59a: (TS28, immunohistochemistry) PMID:11471050
- Celsr2: (TS28, knock-in reporter)
- Gfra3 (glial cell line derived neurotrophic factor family receptor alpha 3): (TS26, RNA in situ) PMID:9448325
- H2-T11-ps: (TS25, RNA in situ)
- Pcdh15: (TS28, RNA in situ) PMID:11429292
- Tgfbr1: (TS28, knock-in reporter)
- Cited2: (TS26, RNA in situ) PMID:16498405
- Basp1: (TS28, immunohistochemistry) PMID:14701728
- Pde11a: (TS28, immunohistochemistry) PMID:33127481
- Dixdc1: (TS25, RNA in situ) PMID:16378754
- Vim: (TS28, immunohistochemistry) PMID:35216141; (TS26, RNA in situ); 1 more
- Cdc14a: (TS26, RNA in situ)
- Dll4: (TS28, RNA in situ) PMID:10837024
- Col4a1: (TS26, RNA in situ); (TS26, immunohistochemistry) PMID:16498405
- Erg: (TS28, immunohistochemistry) PMID:21060730
- Stx2: (TS25, RNA in situ) PMID:10469351
- Tjp1: (TS26, immunohistochemistry) PMID:18046313; (TS26, immunohistochemistry) PMID:32179912; 2 more
- Adgrl4: (TS28, knock-in reporter) PMID:28806758
- Mmp2: (TS27, immunohistochemistry) PMID:9648071
- Tmem47: (TS27, immunohistochemistry) PMID:17195181
- Rgs4: (TS28, knock-in reporter)
- Ube2k: (TS28, immunohistochemistry) PMID:35216141
- Adamts5 (ADAM metallopeptidase with thrombospondin type 1 motif 5): (TS28, knock-in reporter)
- Gfra2: (TS26, RNA in situ) PMID:9448325
- Smoc2: (TS28, immunohistochemistry) PMID:18582461
- Rela: (TS28, immunohistochemistry) PMID:27650733
- Nphs1: (TS26, RNA in situ); (TS28, immunohistochemistry) PMID:21406566; 7 more
- Trp53: (TS26, RNA in situ) PMID:1821855
- Pcp4: (TS25, RNA in situ) PMID:12609609
- Synpo: (TS26, immunohistochemistry) PMID:18046313; (TS26, immunohistochemistry) PMID:16498405; 4 more
- Dip2a: (TS28, knock-in reporter) PMID:26605542
- Kirrel1: (TS28, immunohistochemistry) PMID:16874800
- Cdkn1c: (TS28, RNA in situ); (TS28, knock-in reporter) PMID:28196404; 3 more
- Gdnf: (TS26, RNA in situ) PMID:9448325
- Tek: (TS27, RNA in situ) PMID:10446940; (TS27, immunohistochemistry) PMID:10446940; 1 more
- Stxbp2: (TS25, RNA in situ) PMID:8774707
- Lama5: (TS26, RNA in situ); (TS26, immunohistochemistry) PMID:16498405
- Gstm2: (TS28, RNA in situ)
- Lamc1: (TS26, RNA in situ); (TS26, immunohistochemistry) PMID:16498405
- Lsr: (TS28, immunohistochemistry) PMID:15265030
- Hhex: (TS28, RNA in situ)
- Gfra1: (TS26, RNA in situ) PMID:9448325
- Farp1: (TS27, RNA in situ) PMID:29791858
- Fgg: (TS27, immunohistochemistry) PMID:9788960
- Fga: (TS27, immunohistochemistry) PMID:9788960
- Sema3g: (TS26, RNA in situ) PMID:16498405
- Gabbr1: (TS28, knock-in reporter)
- Col4a4: (TS26, immunohistochemistry) PMID:16498405
- Cd59b: (TS28, immunohistochemistry) PMID:11471050
- Adcy1: (TS26, RNA in situ)
- Inpp4a (inositol polyphosphate-4-phosphatase, type I): (TS26, RNA in situ)
- Ostf1: (TS28, knock-in reporter) PMID:28936620
- Agrn: (TS26, immunohistochemistry) PMID:11018052; (TS26, knock-in reporter) PMID:11018052
- Mtor: (TS28, immunohistochemistry) PMID:35216141
- Arhgap24: (TS28, RNA in situ); (TS26, RNA in situ)
- P3h2: (TS26, RNA in situ)
- Atp8a1: (TS28, knock-in reporter)
- Map7: (TS26, RNA in situ) PMID:9745708
- Sox11: (TS26, RNA in situ) PMID:9632656
- Mtss1: (TS25, RNA in situ) PMID:21406566
- Stac2: (TS26, RNA in situ)
- Gas1 (growth arrest specific 1): (TS26, RNA in situ)
- Atoh8: (TS28, RNA in situ) PMID:16937370; (TS28, RT-PCR) PMID:16937370
- Notch1: (TS25, RNA in situ) PMID:12971992
- Chrnb2: (TS28, RNA in situ); (TS26, RNA in situ)
- Brk1: (TS28, knock-in reporter) PMID:20861187
- Jag1: (TS26, RNA in situ) PMID:11171333
- Csnk1a1: (TS26, RNA in situ)
- Abr: (TS28, RNA in situ)
- Vangl2: (TS28, immunohistochemistry) PMID:40101650
- Efnb2: (TS28, knock-in reporter) PMID:11729236
- Hspg2: (TS26, immunohistochemistry) PMID:16498405
- Hnf4g: (TS28, immunohistochemistry) PMID:10786614
- Kremen1: (TS26, RNA in situ)
- Grk5: (TS28, knock-in reporter)
- Slc17a5: (TS28, immunohistochemistry) PMID:16023578; (TS25, immunohistochemistry) PMID:16023578
- Adipor2: (TS28, knock-in reporter)
- Akt1: (TS26, immunohistochemistry) PMID:18046313
- Bmp7: (TS25, RNA in situ) PMID:7560881; (TS28, knock-in reporter) PMID:17943079
- Lmbr1l: (TS28, knock-in reporter)
- Grb7: (TS25, RNA in situ) PMID:9815134
- Rora (RAR-related orphan receptor alpha): (TS26, RNA in situ)
- Nrtn (neurturin): (TS26, RNA in situ) PMID:9448325
- Cd2ap: (TS28, immunohistochemistry) PMID:10913159; (TS28, immunohistochemistry) PMID:21406566; 5 more
- Igf1r: (TS27, RNA in situ) PMID:8234298
- Efnb1: (TS26, RNA in situ); (TS28, RNA in situ)
- Abcf1: (TS28, knock-in reporter) PMID:28542262
- Ddn: (TS26, immunohistochemistry) PMID:18046313
- Sema5a: (TS28, knock-in reporter)
- Slc40a1: (TS28, knock-in reporter)
- Casp12: (TS28, knock-in reporter)
- Fzd1: (TS28, knock-in reporter)
- Itga3: (TS28, RNA in situ); (TS26, RNA in situ); 1 more
- Scpep1: (TS28, immunohistochemistry) PMID:16461364
- Vegfa: (TS26, RNA in situ); (TS28, RNA in situ)
- Hmgn2: (TS25, RNA in situ) PMID:11683498
- Sall1: (TS26, RNA in situ) PMID:11404093

Further genes annotated to more specific terms (50):
Cxcl12, Depp1, Clic5, Gsx1, Cpt1c, Sparc, Sat1, Amph, Lmcd1, Neurod4, Tmod3, Egfl7, Col7a1, Lmo7, Pdgfrb, Plekha5, Ptp4a3, Limk1, Crip2, Retreg1, Des, Loxl2, Itgb1, Sfrp2, Emcn,
Lyve1, Sox18, Sdk1, Sco1, Zbtb7a, Sdk2, Epas1, Cspg4, Cd34, Pcdh9, Akr1b7, Arl5a, Aqp1, Lamc3, Vwf, Eda2r, Slc17a3, Lamb1, Hopx, Igfbp5, Slc31a2, Ren1, Terf2, Fhod1, Dcdc2a

Identifier: EMAPA:28239
Parent terms: part of mature renal corpuscle
Child terms with annotated genes: glomerular capillary system (25); glomerular mesangium of glomerular tuft (14); glomerular basement membrane of mature renal corpuscle (7); visceral epithelium of mature renal corpuscle (78)
